Organism: Danio rerio
Source: Gene Ontology annotations
Aspect: biological process
Evidence codes: IMP mutant phenotype

Genes annotated directly (1):
- tp53 (tumor protein p53): acts upstream of or within, IMP PMID:26701264

Further genes annotated to more specific terms (6):
piwil1, tdrd5, piwil2, setdb1b, tdrd1, tdrd9

GO term: transposable element silencing
Any process that decreases the frequency, rate or extent of transposable element expression. Includes both DNA transposons and retrotransposons.
Identifier: GO:0010526
Synonyms: negative regulation of transposition, RNA-mediated
Parent terms: is a negative regulation of gene expression
Regulates: negatively regulates retrotransposition
Child terms with annotated genes: transposable element silencing by heterochromatin formation (6)
